Organism: Homo sapiens
Source: Harmonizome dataset TISSUES Text-mining Tissue Protein Expression Evidence Scores
Set type: tissue
Association: protein-tissue associations from automated text-mining of biomedical literature
Measurement: association by text-mining

Genes (634):
PDE5A, NOS3, AR, IVL, NFX1, TGFB1, FLG, FN1, TP53, SRY, MAMLD1, SEPTIN3, FGF2, GUSB, LORICRIN, ROCK2, MMP1, GUCY2C, NPR1, FAR1, STEEP1, PLG, HBA1, EDN1, MC5R,
HBA2, CDKN2A, TNF, BMP2K, INS, IL1A, SOX2, BCR, FGF1, AKT1, KLF4, NRTN, IFNB1, ATF3, KRT10, TAC1, GLB1, F8, SHH, DECR1, VIP, POMC, KRT14, GNRH1, GP5,
ESR1, KLK3, NINJ1, SOD2, CD34, SERPINE2, KRT33B, HSD17B1P1, KNG1, HOXA13, CCN2, SHBG, NANOG, TERT, IL1B, FGF7, ANGPT1, DNAJA3, PLAU, HOXB6, EGFR, MITF, NPS, IFIT2, PTEN,
IGF1, NPY, IFNA2, VEGFA, KLHL27, IFNA1, CALCA, GYPC, CD4, SLC18A3, IFI16, ALPG, BSX, ALPL, ALPP, LAMB3, CASP3, RAB30, TYR, HOXA4, ITGA2, JUN, TGM1, VCL, SLC25A25,
ALG12, SLC25A43, NES, ALB, DSG3, KRT20, PTGS2, NOS1, ELN, ITGB4, BMP4, HNRNPUL1, MPDZ, COL1A2, STING1, FAR2, NR0B1, TCHH, DNTT, ANXA2, EFEMP2, GMNN, ITGA1, ADRA1D, PDE3A,
CYP1B1, SRD5A2, ITGB7, CMA1, ZNF74, ROCK1P1, GRK1, CAT, EDNRA, VWF, PDGFA, SCN10A, ZNF135, FUT2, ANXA5, CD79A, DNAJB4, ITGA6, TYRP1, SMAD2, TF, PABPC4, SELE, PTHLH, TIMP1,
CDKN1A, MMP2, HOXD13, VRK2, COX15, EDNRB, PXN, ROCK1, IL6, BBS1, SETD1A, SRC, BAX, RPTN, CSN1S1, IFNK, PTX3, HOXB7, TIPIN, GBP2, ECM2, PCBP4, CD68, PPP1R12A, UACA,
ICAM1, KRT7, ANXA6, ZNF484, KRT4, PCNA, UBA2, ACP3, MAB21L1, WTAP, GFRA3, UBE3A, KRT16, HSF4, GJA1, KRT19, HTR1E, HRAS, FOS, EDA2R, ANKRD6, ATAD2, KCNA1, TGFB3, ITGB8,
BLCAP, CABLES1, NGF, ITGB6, PDPN, PDGFB, PROX1, CD44, SERPINB2, COMP, MCM3, AMELY, THBS1, AK7, ECM1, SAE1, LYVE1, FLT1, IFNG, ODC1, MOGAT1, TNS3, CADM1, EIF4A1, PRDM14,
LPO, DPPA5, DSP, CASP8, MCRS1, IER2, LAMA3, NKRF, RAD23A, SCEL, MMP21, RAB34, NGFR, LYPD1, PDCD6IP, AMH, MIR363, PLAT, MLANA, TH, OXTR, IRF3, ADRA1B, SLC25A5, CREBBP,
CD81, AIM2, MCRIP2, PDHB, ESR2, KRT9, RIPK2, KRT1, ARSI, HSD17B7, PUM1, RB1, AQR, RDH11, HCCAT5, NPM2, ATRX, HDAC9, SEBOX, TAGLN, DMRT2, DAXX, DSC2, COL7A1, HSPA9,
AKAP8, MAB21L2, SETD2, ADRA1A, MCM7, SOD3, ATP2C2, F3, HMOX2, CAPN7, GRAP, LDLR, CASP9, DEFB4A, ID1, TP63, GTSE1, CILP, MUC20, TNS2, MEMO1, FLNA, FUCA2, CACNB4, NANP,
DLG1, ARHGEF1, EGOT, ITGB1, KRT5, CCR5, PRR4, IRX5, FOXF2, ADAR, ACHE, PTGIR, ALK, LOXL1, PKP3, ANKRD11, ITGB3, RABAC1, LMLN, PTPN13, ANXA1, ZFY, MAPK8, ACTB, PRKG1,
MMP7, POLG2, ITGB2, PTCH1, SERPINE1, SVIL, ACTA1, AKR1D1, MC1R, A1CF, ABHD16A, DRAM1, ITGA3, IFIT3, WT1, SLPI, SMAD3, ACTG1, SEM1, NUP88, DEFB1, PTGDS, CDH1, NPAT, ARHGAP1,
BMP7, NUDT1, PLK1, CALY, ZHX2, PDE4A, CDK2, COL8A1, YY1, CAND1, ANGPT4, PKIA, MMP9, ANGPT2, NTF3, KRT13, TSPO, HGF, SMTN, ACKR1, RUVBL2, GPC4, ZNF222, RPL5, CSN3,
CDC25C, CTH, TCF12, SLC6A7, ACACA, MMP26, CBS, EREG, ZEB1, MFN1, CENPV, FOXE3, WNT9A, PLK2, BIRC5, HOXA5, AURKB, XPA, FUCA1, CDK7, DNM1L, FADS2, CEBPD, CDC25B, KCNMA1,
DDX52, DKK3, SRSF2, GADD45A, AKAP13, HBEGF, CDK9, PDE1B, MFN2, PDE1A, MMP13, PYM1, CYP1A1, SIX3, HSPA5, RBMS1, PARP1, PHB1, HDAC3, SHC4, JAG2, CNTN2, CDC25A, PDE2A, ATG5,
TIMP2, SMARCAD1, SFRP1, HRH1, PDE1C, DNASE2, SCD5, POLK, WNT9B, MMP3, PDE9A, TPBG, TNFRSF19, SPRY2, LILRP1, TNKS, SMARCA4, NPPC, EN2, CRYGD, CNN1, ARHGEF12, CLEC4D, SOAT1, GZMM,
CILK1, P2RX1, TRPV2, DDIT4, NDUFB9, HRH3, MGLL, SCD, MAS1, HSD3B1, SPRY1, CASP7, PDE4B, NPR3, TBXA2R, DPAGT1, GCNT2, TCF4, PDE4C, DPF2, PDE8A, CASK, SARS1, PDXK, ATIC,
CYP2B6, FBXO17, S100G, ETV3, XPNPEP1, PDE4D, PSG9, KCNN3, SIRPA, KLK1, SELENOF, ALLC, CD46, KLF5, FOXN1, NMT1, UGT8, NPR2, CHRM2, MYL6, MAEA, MYOCD, WNT16, NR0B2, KCNB2,
IGFBP6, GCH1, ARHGDIA, H2AX, ADRA2A, SIRT1, ADA, RAET1E, HSD17B6, TGFBI, ADCY2, FOXA1, IGHV3-30, CDH5, PTGER3, HNF4A, P2RX2, APEX1, ACE, HRC, MSX1, ABCC5, FASN, TRPC3, KISS1R,
CAV1, PDE7A, FGF10, TNS1, UTS2, CTSB, ADGRL4, ATP2C1, CAV3, MAF, ANG, RYR1, GNAS, DNASE1, MRPL58, CAVIN1, MDM2, MGAT4C, TKT, RNASE1, APC, PON1, NCS1, FGF8, SPRR3,
TGM3, MYL3, STAT5A, IFNE, LMNB1, PRLR, LAMA1, PLGLB1, PTK2, TRPM4, PTN, TRAF6, MADCAM1, GAPDH, CDK1, THBS2, THRB, CD55, CD209, UGT1A6, APAF1, GDF5, NLRP5, PRDX5, SOSTDC1,
ADRA2C, AADACL3, MC4R, TGM5, GDF10, ZAR1, IL17RA, NLRP12, IL11, CD163, CYS1, TNFSF10, ANXA4, AKTIP, MBTPS1, SPP1, CYP26B1, CARD11, RHD, NODAL, DDAH1, IDO1, RAB13, BNC1, COL8A2,
FBN2, DDX5, MRC1, ENGASE, NOB1, MIR25, UBA52, GDA, OAT, THY1, PTMS, PTPN3, RARS1, GDF3, ERVW-1, BCKDHA, APOE, PGAM2, EHMT1, CXCL2, MCM4, CDCP1, H2AC20, NOG, H2AC18,
H2AC19, CD84, FGFBP1, PATJ, UGT1A7, ITGAV, IL4, DCT, DKK1

Gene set: penis
A male organ of copulation that in male mammals including humans usually functions as the channel by which urine leaves the body. (BRENDA Tissue and Enzyme Source Ontology, BTO_0000405)
